Organism: Candida albicans SC5314
Source: Gene Ontology annotations
Aspect: cellular component
Evidence codes: IBA biological aspect of ancestor; IEA electronic annotation

Genes annotated directly (2):
- ECM7 (Ecm7p): is active in, IBA
- EVP1: located in, IEA | is active in, IBA

Genes annotated directly: located in, IEA (25):
- ARP2 (actin-related protein 2)
- ARP3 (actin-related protein 3)
- CAALFM_C106700WA (uncharacterized protein)
- CAALFM_C111250WA (microtubule-binding protein)
- CAALFM_C113690CA (SNAP receptor)
- CAALFM_C307770CA (uncharacterized protein)
- CAALFM_C703480WA (Arf family guanine nucleotide exchange factor)
- CAALFM_CR07190WA (uncharacterized protein)
- CAS4 (Cas4p)
- CBK1 (serine/threonine protein kinase)
- CDC24 (Rho family guanine nucleotide exchange factor)
- CDC42 (Rho family GTPase)
- KIN2 (serine/threonine protein kinase)
- LRG1 (Lrg1p)
- MYO2 (myosin 2)
- MYO5 (myosin 5)
- PFY1 (profilin)
- RAS1 (Ras family GTPase)
- RGD1 (Rgd1p)
- RGD3 (Rgd3p)
- ROM2 (Rho family guanine nucleotide exchange factor)
- RVS161 (amphiphysin-like protein)
- SEC2 (guanine nucleotide exchange factor)
- SEC6 (SNARE-binding exocyst subunit)
- SLM2 (phosphatidylinositol 4,5-bisphosphate-binding protein)

Further genes annotated to more specific terms (6):
- CAALFM_C600260WA (ubiquitin-conjugating protein)
- GLC7 (type 1 serine/threonine-protein phosphatase catalytic subunit)
- GSC1 (1,3-beta-glucan synthase)
- RHO1 (Rho family GTPase)
- SEC8 (exocyst subunit)
- SPA2 (Spa2p)

GO term: cell cortex of cell tip
The region directly beneath the plasma membrane at the cell tip. The cell tip is the region at either end of the longest axis of a cylindrical or elongated cell.
Identifier: GO:0051285
Synonyms: cell cortex of cell end
Parent terms: is a cell cortex region; part of cell tip
Child terms with annotated genes: cell cortex of non-growing cell tip (2); cell cortex of growing cell tip (11)
